Gene list: negative regulation of receptor-mediated endocytosis
Species: Homo sapiens
Database: Harmonizome dataset GO Biological Process Annotations 2023
Description: Any process that stops, prevents, or reduces the frequency, rate or extent of receptor mediated endocytosis, the uptake of external materials by cells, utilizing receptors to ensure specificity of transport. (Gene Ontology, GO_0048261)
Link: http://amigo.geneontology.org/amigo/term/GO_0048261
Set type: biological process
Association: gene-biological process associations from curated gene annotations
Measurement: association by literature curation

Genes (27):
ABCA2, ADIPOQ, ANKRD13A, ANKRD13B, ANKRD13D, ANXA2, APOC1, APOC2, APOC3, APP, ARF6, ATXN2, DLG4, ITGAV, ITGB3, LRPAP1, MTMR2, NEU3, PCSK9, PICALM, PSEN1, RAC1, RIN3, SDCBP, UBQLN2,
UNC119, WDR54
